Organism: Homo sapiens
Source: ChEA3 tissue library, muscle
Content: genes co-expressed with the factor in samples of this tissue

Co-expressed genes (300):
ZNF774, SPIB, ZBTB3, GTF2IRD2, ZNF70, PEX26, C5AR2, IL12RB1, ACAP1, SLC60A2, SLC51A, SLC52A1, P2RX5-TAX1BP3, TAF8, LINC02210, PDZD7, RP11-823P9.3, PLPP2, CLN3, SH2D3A, CTD-2369P2.10, ICA1L, NANOG, CAPS, MSANTD1,
ABCC9, ARSG, NRDE2, SLC25A16, RP11-58E21.1, SPN, LAT2, HCAR1, SGK3, SLC3A1, ZNF268, MARCKSL1P2, TCF23, GABPB2, ZNF554, ZFYVE26, ZNF264, RPS6KA5, CTC-479C5.12, CIITA, ZNF440, ZNF383, MYO15A, ZNF557, SNX29P2,
ATP1A4, PGPEP1, CHST12, NOL9, HOGA1, INPP5B, MORN3, SAG, FBXW12, VWA5B1, APBA3, ZNF674, ADGRD2, USHBP1, SPIRE2, SCLY, ZNF283, RP11-229P13.2, SLC25A45, NUGGC, LRRC74B, RP11-124L9.1, CASP10, ZNF169, HERC1,
WDR97, ZNF483, CEACAM22P, ACOT11, SLC35E3, PTPN7, LA16C-431H6.6, CCDC198, MYCBPAP, MRPS17P1, TSLIG3C, PCDHGA8, HINFP, HYPK, CYP1A2, CFAP74, ANKS3, FBXL18, RP11-175B9.2, CATSPER2, C2orf92, ARL17B, ZNF101, EHMT1, SDHAP2,
FGD2, ZBTB25, BCAS3, ZNF506, PCDHGA6, SLC4A5, LY9, ACSL6, SPATA31G1, FLJ42102, SLC1A6, CYP4F8, FUT2, VTI1A, CNR2, ZNF891, RP11-1023L17.2, RP11-111M22.2, GRM6, ZNF7, SFXN5, GPR37L1, MEIOC, PXMP4, RP1-76C18.1,
MCF2L2, TMEM52B, TBC1D24, RBSN, ABCB9, CCL22, NLRC3, ZNF250, SCART1, CRX, HAMP, YIPF4, PKD1L2, ZNF713, NCMAP, VPS13D, TMEM116, FGD5P1, PZP, IHO1, UVSSA, RP11-586D19.1, ALDH8A1, BCAS4, C2orf81,
CATSPERG, ZC3H12D, HYKK, ZNF429, HERC2, GSDMA, CDC20B, ZNF549, ZNF234, IZUMO1, MLANA, SLC22A20P, LAIR1, PIGL, ZBTB8B, FBXO27, OPA3, ZNF791, ZNF665, SULT1C2, AP5S1, SPP2, ZNF430, TMEM192, PPARGC1B,
MOGAT3, AC010287.1, MTO1, VMAC, OTUD7B, UPB1, PLEKHM1P1, NWD1, PINLYP, DNAAF1, RP11-454F8.2, PPP5D1P, CA5A, ZNF527, ZNF26, ONECUT3, ZNF844, ZNF619, ACOXL, CTCFL, KRT18P31, ACKR2, ZNF793, NLRP12, ZNF44,
ZNF273, C15orf40, AC156455.2, TTC7B, SMG1P7, MTFMT, ZNF546, AL136097.1, ASB18, GOLGA8R, TCEANC, LRRC57, TRUB2, FAM106A, RP1L1, DHODH, CFAP221, ICE2, RP11-9J18.1, RNFT2, PSMG4, AP3B2, PRSS27, UGT1A1, GTF2IRD2B,
MDN1, KIF6, SLC5A5, INSL6, ZNF814, ALOX12P2, AC096949.1, RP11-568K15.1, KANSL1L, SHPRH, MEFV, NPFFR1, RP11-617J18.1, EXOSC6, COG8, ZNF233, CROCCP3, SFXN2, SMG1P4, ZNF785, ZNF543, AC110926.4, NR5A2, DISP2, TSPAN10,
ZNF382, SHROOM4, FAM227A, ZBTB37, BORCS8, FCSK, MPLKIP, WDR7, SEC14L6, TMEM236, ZNF445, XRRA1, PROM2, DNAH3, MDM4, ZNF208, CH17-472G23.4, RP11-47I22.4, AC073333.1, BAZ2B, N4BP2L2, METTL2B, TRMT10B, ANKS4B, ZNF347,
RP11-526A4.1, PCDHB1, FADS6, PIAS2, TRIM73, HERC2P3, HERC2P9, ANKMY1, SHE, LINC02898, TIPE1, KIR3DX1, ZNF8, LRRTM4, VPS53, KCNRG, GTF2IP7, RP5-1000K24.2, MAPKAPK5, ZNF843, ZFP42, RP11-307A17.2, ZNF431, ZNF555, STAG3L3

Transcription factor: ZNF500 (zinc finger protein 500)
